# Condensation of Prometaphase Chromosomes

Organism: Homo sapiens
Source: Harmonizome dataset Reactome Pathways 2014
Set type: pathway

Genes (11):
CCNB1, CCNB2, CDK1, CSNK2A1, CSNK2A2, CSNK2B, NCAPD2, NCAPG, NCAPH, SMC2, SMC4

Link: http://www.reactome.org/PathwayBrowser/#/R-HSA-2514853
